Phenotype: Abnormal curvature of the vertebral column
Species: Homo sapiens
Database: Human Phenotype Ontology gene annotations
Description: The presence of an abnormal curvature of the vertebral column.
Identifier: HP:0010674
Synonyms: Abnormal curve of the backbone; Abnormal curve of the spine; Abnormal curving of the spine; Abnormality of the curvature of the vertebral column; Curvature of spine; Curved spine
Parent terms: is a Abnormality of the vertebral column
Child terms with annotated genes: Scoliosis (1181); Kyphosis (488); Hyperlordosis (235); Abnormal cervical curvature (12); Lumbar hypolordosis (2); Camptocormia (12); Abnormally straight spine (1); Thoracic lordosis (4)
Further genes annotated only to more specific terms: 1279

Genes with this phenotype in their diseases (9):
- KIF22 (kinesin family member 22): Spondyloepimetaphyseal dysplasia with joint laxity, leptodactylic type (ORPHA:93360, frequent)
- CREBBP (CREB binding lysine acetyltransferase): Rubinstein-Taybi syndrome due to CREBBP mutations (ORPHA:353277, occasional); Rubinstein-Taybi syndrome due to 16p13.3 microdeletion (ORPHA:353281, occasional)
- ELN (elastin): Autosomal dominant cutis laxa (ORPHA:90348, frequent)
- AHDC1 (AT-hook DNA binding motif containing 1): AHDC1-related intellectual disability - obstructive sleep apnea - mild dysmorphism syndrome (OMIM:615829, 1/1)
- EP300 (EP300 lysine acetyltransferase): Rubinstein-Taybi syndrome due to EP300 haploinsufficiency (ORPHA:353284, occasional)
- ALDH18A1 (aldehyde dehydrogenase 18 family member A1): Autosomal dominant cutis laxa (ORPHA:90348, frequent)
- FBLN5 (fibulin 5): Autosomal dominant cutis laxa (ORPHA:90348, frequent)
- SPTBN1 (spectrin beta, non-erythrocytic 1): developmental delay, impaired speech, and behavioral abnormalities (OMIM:619475, 1/29)
- STAC3 (SH3 and cysteine rich domain 3): Native American myopathy (ORPHA:168572, frequent)
